# oxidoreductase activity, acting on other nitrogenous compounds as donors, with NAD or NADP as acceptor

Organism: Mus musculus
Source: Gene Ontology annotations
Aspect: molecular function
Evidence codes: IEA electronic annotation; ISO sequence orthology

Catalysis of an oxidation-reduction (redox) reaction in which a nitrogenous group, excluding NH and NH2 groups, acts as a hydrogen or electron donor and reduces NAD or NADP.

Genes annotated directly (2):
- Aldh2 (aldehyde dehydrogenase 2, mitochondrial): enables, IEA; ISO
- Aldh1b1 (aldehyde dehydrogenase 1 family, member B1): enables, IEA; ISO

Further genes annotated to more specific terms (2):
Gmpr2, Gmpr

Identifier: GO:0046857
Parent terms: is a oxidoreductase activity, acting on other nitrogenous compounds as donors
Child terms with annotated genes: GMP reductase activity (2)
